Set: PMC9597514-mmc3.xlsx-UP FC 2-Table S2 Differential Expression Analysis Of A549-ORF7b Vs A549 Cells Related To Figure 3 And Figure S2
Species: Homo sapiens
Database: Enrichr library Rummagene signatures
Study: PMC9597514
Set type: gene sets mined from supplementary tables of open-access papers
Resource: https://rummagene.com/

Labelled up (375):
A1CF, ABCB1, ABCB5, ACADL, ACSL5, ADAM12, ADAMTS16, ADAMTS9, ADGRG1, ADH1A, ADH1B, ADH1C, ADRA2A, AFF3, AGR3, AGTR1, AKR1C1, AKR1C2, AKR1C3, AKR1C4, ANKRD22, ANXA10, APBB1IP, ARHGAP20, ARID5B,
ARSG, ARX, ASB4, ATOH8, ATRNL1, AXIN2, BAAT, BMP2, BMP3, BTBD7, CA13, CA2, CA9, CACNA1D, CADPS2, CAMKK1, CATSPER1, CBLN2, CCDC181, CCDC198, CCN3, CCSER1, CD24, CDH16, CDH6,
CDK14, CFI, CHL1, CHRM3, CHST1, CKMT1A, CKMT1B, CLDN2, CLSTN2, CLSTN3, CLVS1, CMPK2, CNR1, CNTNAP2, COL11A1, CORO2A, CPE, CPS1, CPVL, CREB5, CRISPLD1, CSRNP3, CTNNA2, CTNND2, CTTNBP2,
CXCL1, CXCL2, CXCL3, CXXC4, CYBB, CYRIA, DCAF11, DCLK1, DCP1B, DLC1, DMBX1, DOK6, DPP4, EDIL3, EEF2KMT, EFNB2, EHF, ELMO1, EMC9, ENTREP2, EPHA4, EPHB6, ETNPPL, ETS2, EVA1A,
F13B, F2, F5, FABP6, FAM110B, FAM131B, FAM149A, FAM86B1, FAM86B2, FCRLB, FES, FGB, FGF12, FGF5, FGFR2, FHIT, FHOD3, FKBP7, FNBP4, FOS, FOXQ1, FOXS1, FRG1, FST, FSTL4,
GABRA2, GABRQ, GASK1B, GATA2, GCNT1, GLI3, GPC6, GRIK2, GUCY1A1, GUCY1A2, HAO1, HES1, HEY2, HHIP, HLF, HR, HS3ST3B1, HS6ST2, ID1, ID2, IFI27, IFI27L1, IFI27L2, IFITM1, IFITM3,
IGFBP1, IGFBP3, IGFN1, IL15, IL7R, IQGAP2, ISLR2, ITGB6, ITIH2, ITIH5, JPH1, KANSL1, KCNE4, KCNJ15, KCNJ16, KCNJ2, KCNJ6, KCNQ5, KCNU1, KCNV1, LAD1, LANCL3, LGR6, LHFPL4, LHX9,
LIN7A, LINGO2, LRAT, LRATD1, LRCH2, LRRCC1, LSAMP, LUM, LYPD1, MAF, MAL2, MAN1A1, MAOB, MARK1, MBOAT4, MCC, MECOM, MGAT5B, MMP16, MORC4, MROH2A, MRPL23, MSRA, MT1X, MT2A,
MTCH2, MUC5AC, NALF1, NCKAP5, NEFL, NEK10, NKD1, NPBWR1, NPNT, NPY1R, NPY5R, NR1D2, NR1H4, NR3C2, NRXN3, NTRK3, OLFML3, ONECUT1, OR51E1, OR51E2, P2RX3, PABPC4L, PAK3, PALMD, PALS2,
PANK4, PARP8, PAX7, PBX1, PCDH10, PCK1, PCSK1, PDE3A, PDK4, PGM5, PIEZO2, PINX1, PIP, PITPNM3, PKDCC, PKIB, POU3F3, PPARGC1A, PPP2R2B, PRDM12, PRDM13, PRODH2, PRR15, PRR15L, PRSS12,
PRUNE2, PRXL2B, PTCHD4, PTGES, PTGS2, PTHLH, PTPRD, PTPRG, PTPRO, RAB27B, RADX, RAET1E, RAET1G, RAET1L, RANBP2, RAPGEF5, RARRES1, RBP4, RERG, RGS2, RHOBTB1, RIMS2, RNF128, RNF43, RRN3,
RRN3P2, RSAD2, RSPO3, RTN4RL2, RUNX1, S100A2, SACK1B, SAMD11, SCIN, SDC2, SDK1, SERPINB11, SERPINB3, SERPINB4, SERPINB7, SERPINB8, SHC2, SHC4, SHH, SHISAL1, SLC16A6, SLC16A7, SLC1A3, SLC43A1, SLC4A4,
SLC6A15, SLC7A2, SLC8A1, SLCO5A1, SMIM31, SMOC1, SNTB1, SP8, SPOCK3, SPTSSB, SPX, SSTR5, ST6GALNAC3, STK32A, SUCNR1, SULT1C2, SYK, SYT14, SYT6, SYTL5, TAT, TBC1D2, TBX3, TEF, TENM3,
TEX15, THRB, TLL1, TLR4, TM4SF4, TMEM100, TMEM215, TMEM233, TMEM37, TMEM47, TNC, TNFAIP6, TNIK, TOX, TPPP, TPPP3, TPSG1, TRHDE, TRIB2, TRPA1, TRPS1, TSPAN7, TSPAN8, UBXN10, UGT1A1,
UGT1A10, UGT1A6, UGT1A7, UGT1A8, UGT1A9, UGT2B10, UGT2B11, UGT2B15, UGT2B17, UGT2B28, UGT2B4, UGT2B7, UGT8, ULBP1, ULBP2, ULBP3, UNC5D, VCAN, VEGFC, VGF, WDR88, WNT5A, XK, ZHX2, ZNF608
